small intestine mucosa
Homo sapiens, Harmonizome dataset TISSUES Text-mining Tissue Protein Expression Evidence Scores

Set type: tissue
Association: protein-tissue associations from automated text-mining of biomedical literature
Measurement: association by text-mining

Genes (66):
- LCT (lactase)
- TMEM204 (transmembrane protein 204)
- SOAT2 (sterol O-acyltransferase 2)
- CD79A (CD79a molecule)
- FGGY (FGGY carbohydrate kinase domain containing)
- ALPG (alkaline phosphatase, germ cell)
- ALPL (alkaline phosphatase, biomineralization associated)
- ALPP (alkaline phosphatase, placental)
- SOAT1 (sterol O-acyltransferase 1)
- IGHG1 (immunoglobulin heavy constant gamma 1 (G1m marker))
- ODC1 (ornithine decarboxylase 1)
- DNAH8 (dynein axonemal heavy chain 8)
- PRSS50 (serine protease 50)
- SLC1A5 (solute carrier family 1 member 5)
- POU2F1 (POU class 2 homeobox 1)
- CES2 (carboxylesterase 2)
- SLC6A19 (solute carrier family 6 member 19)
- SORD (sorbitol dehydrogenase)
- UGT1A3 (UDP glucuronosyltransferase family 1 member A3)
- TGM2 (transglutaminase 2)
- LAP3 (leucine aminopeptidase 3)
- ACSS2 (acyl-CoA synthetase short chain family member 2)
- UGT1A7 (UDP glucuronosyltransferase family 1 member A7)
- UGT1A10 (UDP glucuronosyltransferase family 1 member A10)
- UGT1A5 (UDP glucuronosyltransferase family 1 member A5)
- UGT1A8 (UDP glucuronosyltransferase family 1 member A8)
- UGT1A4 (UDP glucuronosyltransferase family 1 member A4)
- ANPEP (alanyl aminopeptidase, membrane)
- PDHX (pyruvate dehydrogenase complex component X)
- GCG (glucagon)
- ACP3 (acid phosphatase 3)
- UGT1A9 (UDP glucuronosyltransferase family 1 member A9)
- PABPC1 (poly(A) binding protein cytoplasmic 1)
- CD3E (CD3 epsilon subunit of T-cell receptor complex)
- SI (sucrase-isomaltase)
- MGLL (monoglyceride lipase)
- UGT1A1 (UDP glucuronosyltransferase family 1 member A1)
- DHRS9 (dehydrogenase/reductase 9)
- RIPK4 (receptor interacting serine/threonine kinase 4)
- SERPINB8 (serpin family B member 8)
- SLC3A1 (solute carrier family 3 member 1)
- PIGR (polymeric immunoglobulin receptor)
- TMPRSS15 (transmembrane serine protease 15)
- SOD2 (superoxide dismutase 2)
- CES1 (carboxylesterase 1)
- MUC2 (mucin 2, oligomeric mucus/gel-forming)
- CEL (carboxyl ester lipase)
- GSTA3 (glutathione S-transferase alpha 3)
- GSTA4 (glutathione S-transferase alpha 4)
- GSTA2 (glutathione S-transferase alpha 2)
- GSTA1 (glutathione S-transferase alpha 1)
- LGR5 (leucine rich repeat containing G protein-coupled receptor 5)
- GUCY2C (guanylate cyclase 2C)
- DPP4 (dipeptidyl peptidase 4)
- NPR1 (natriuretic peptide receptor 1)
- EPHX1 (epoxide hydrolase 1)
- CCL8 (C-C motif chemokine ligand 8)
- ALPI (alkaline phosphatase, intestinal)
- KEAP1 (kelch like ECH associated protein 1)
- MGAM (maltase-glucoamylase)
- G6PC1 (glucose-6-phosphatase catalytic subunit 1)
- CYP2B6 (cytochrome P450 family 2 subfamily B member 6)
- HBD (hemoglobin subunit delta)
- IL11 (interleukin 11)
- IGF2R (insulin like growth factor 2 receptor)
- GOT2 (glutamic-oxaloacetic transaminase 2)
